Organism: Rattus norvegicus
Source: Gene Ontology annotations
Aspect: biological process
Evidence codes: IDA direct assay; IEA electronic annotation; ISO sequence orthology; ISS sequence or structural similarity

Genes annotated directly (3):
- Htr1a (5-hydroxytryptamine receptor 1A): involved in, ISS; ISO
- Prkn (parkin RBR E3 ubiquitin protein ligase): involved in, IEA; ISO
- Tacr3 (tachykinin receptor 3): involved in, IDA PMID:8574643

Genes annotated directly: acts upstream of or within, ISO (6):
Pnkd Nr4a2 Drd4 Drd1 Chrnb2 Slc6a3

Further genes annotated to more specific terms (13):
Abat, Comt, Epas1, Gpr37, Hprt1, Htr2c, Itgam, Maob, Npy, Nt5dc2, Park7, Snca, Vps35

GO term: regulation of dopamine metabolic process
Any process that modulates the frequency, rate or extent of the chemical reactions and pathways involving dopamine.
Identifier: GO:0042053
Synonyms: regulation of dopamine metabolism
Parent terms: is a regulation of catecholamine metabolic process
Regulates: regulates dopamine metabolic process
Child terms with annotated genes: negative regulation of dopamine metabolic process (5); positive regulation of dopamine metabolic process (8); regulation of dopamine biosynthetic process (4)
